Organism: Rattus norvegicus
Source: DrugCentral

Targets (7):
- Adra1a (adrenoceptor alpha 1A): pIC50 7.96; gpcr
- Adra1b (adrenoceptor alpha 1B): pKi 7.347; gpcr
- Adra1d (adrenoceptor alpha 1D): pKi 7.35; gpcr
- Adra2a (adrenoceptor alpha 2A): pKi 8.33; gpcr
- Adra2b (adrenoceptor alpha 2B): pKi 8.85; gpcr
- Adra2c (adrenoceptor alpha 2C): pKi 8.85; gpcr
- Hrh1 (histamine receptor H 1): pIC50 4.9; gpcr

Compound: phentolamine
